# Brody myopathy

Organism: Homo sapiens
Source: Alliance of Genome Resources disease annotations
Evidence codes: IAGP association of genotype and phenotype; IEA electronic annotation

A neuromuscular disease is characterized by difficulty relaxing muscles and muscle stiffness following exercise or other strenuous activity and is located in skeletal muscles.

Associated genes (3):
- ATP2A1 (ATPase sarcoplasmic/endoplasmic reticulum Ca2+ transporting 1): implicated, IAGP PMID:8841193; IAGP | implicated via orthology, IEA based on SERCA (Dme), atp2a1 (Dre)
- ATP2A2 (ATPase sarcoplasmic/endoplasmic reticulum Ca2+ transporting 2): implicated via orthology, IEA based on SERCA (Dme)
- ATP2A3 (ATPase sarcoplasmic/endoplasmic reticulum Ca2+ transporting 3): implicated via orthology, IEA based on SERCA (Dme)

Identifier: DOID:0050692
Synonyms: autosomal recessive Brody myopathy; Brody disease
Parent terms: is a atrophic muscular disease
